Organism: Rattus norvegicus
Source: Rat Genome Database disease ontology annotations
Evidence codes: IEP expression pattern; ISO sequence orthology

Genes annotated directly (6):
- Slc5a2 (solute carrier family 5 member 2): ISO from ClinVar PMID:14569097
- Plcg2 (phospholipase C, gamma 2): ISO from ClinVar PMID:25741868
- Gjb4 (gap junction protein, beta 4): ISO from ClinVar PMID:25741868
- Herc2 (HECT and RLD domain containing E3 ubiquitin protein ligase 2): ISO from ClinVar PMID:25741868
- Hmox1 (heme oxygenase 1): treatment, IEP PMID:23068093
- Btd (biotinidase): ISO from ClinVar PMID:10400129

Further genes annotated to more specific terms (39):
Adgrb2 Agrn Arsa C3 Cacna1a Ctla4 Ctnnb1 Cul4b Cyb5r3 Dars1 Dars2 Dnm1l Dnmt1 Fa2h Far1 Foxp3 Galc Gjc2 Gnb2 Hnrnpa1 Htra1 Ifnl1 Il21 Il27 Kif1a
Klrk1 Mmp2 Nfkb1 Psen1 Ptprz1 Rint1 RT1-Bb Slc2a1 Spast Spg11 Tecpr2 Th Tnfrsf18 Zeb1

Disease: Paraparesis
Mild to moderate loss of bilateral lower extremity motor function, which may be a manifestation of SPINAL CORD DISEASES; PERIPHERAL NERVOUS SYSTEM DISEASES; MUSCULAR DISEASES; INTRACRANIAL HYPERTENSION; parasagittal brain lesions; and other conditions.
Identifier: DOID:9008173
Synonyms: Cerebral Paraparesis; Chronic Progressive Paraparesis; Hypotonic Paraparesis; Parapareses; Spinal Paraparesis
Parent terms: is a Paresis
Child terms with annotated genes: Spastic Paraparesis (39)
